Set: BL3259 (HMGB3)
Species: Homo sapiens
Database: Harmonizome dataset NURSA Protein Complexes
Set type: protein complex
Association: protein-protein complex associations by identification of protein in complex recovered using IP-MS
Measurement: protein complex by immuno-precipitation followed by mass spectrometry

Genes (69):
ANLN CCT3 CLTC CUL4A DCD DDX17 DDX39A DDX46 DGKA DIAPH3 DNAH1 DSP EEF1A1 EEF1A2 EEF1D EEF1G ELOC EPRS1 GAPDH GCN1 HCFC1 HMGB3 HNRNPU HSP90AA1 HSP90AB1
HSP90B1 HSPA1B HSPA2 HSPA5 HSPA6 HSPA8 HSPB1 IARS1 IGFBP3 LENG9 LMNA LOC729296 MATR3 MYH9 MYL6 NDRG1 PANK4 PCBP1 PCBP2 PFKP PFN1 POLDIP3 PRDX1 PUF60 RAD50
RPL18 RPL7 RPLP2 RUVBL1 SF3B1 SF3B3 SFPQ SMC1A SMC3 TRIP13 TUBA1C TUBA3E TUBB TUBB2A TUBB4B TUBB6 TUBB7P UBA52 WAC
